GO term: positive regulation of vascular associated smooth muscle cell proliferation
Species: Canis lupus familiaris
Database: Gene Ontology annotations
Description: Any process that activates or increases the frequency, rate or extent of vascular smooth muscle cell proliferation.
Identifier: GO:1904707
Synonyms: positive regulation of vascular smooth muscle cell proliferation; positive regulation of VSMC proliferation; up regulation of vascular smooth muscle cell proliferation; up regulation of VSMC proliferation; up-regulation of vascular smooth muscle cell proliferation; up-regulation of VSMC proliferation
Parent terms: is a positive regulation of smooth muscle cell proliferation; is a regulation of vascular associated smooth muscle cell proliferation
Regulates: positively regulates vascular associated smooth muscle cell proliferation
Aspect: biological process
Evidence codes: IEA electronic annotation; ISS sequence or structural similarity

Genes annotated directly (1):
- PDGFB (platelet derived growth factor subunit B): involved in, ISS

Genes annotated directly: involved in, IEA (16):
ADAMTS1, BMPR1A, DNMT1, ERN1, FGF9, FOXJ2, JUN, LDLRAP1, MEF2D, MFN2, MMP2, MMP9, NR4A3, P2RY6, RGCC, TNF
